# PMC9968324-41598 2022 27276 MOESM3 ESM.xlsx-Treated HAND-HAND Treated Up

Organism: Homo sapiens
Source: Enrichr library Rummagene signatures
Set type: gene sets mined from supplementary tables of open-access papers
Resource: https://rummagene.com/

Labelled up (23):
EEF1A1, NAP1L1, TGFB3, SETSIP, MYT1, PAIP2B, POLR3G, NIBAN3, DACT3, SKA2, PLAAT3, NET1, LPAR1, EEA1, EEF1A1P5, HIPK2, DAG1, PKP4, NOTCH3, STK32A, TRAK2, RAB3IP, SET

Study: PMC9968324
